# DOXYLAMINE

Organism: Homo sapiens
Source: Probes & Drugs

Targets (7):
- CHRM1 (cholinergic receptor muscarinic 1): antagonist
- CHRM3 (cholinergic receptor muscarinic 3): antagonist
- BLM (BLM RecQ like helicase): biochemical pActivity 7.15
- CHRM2 (cholinergic receptor muscarinic 2): biochemical pActivity 5.22
- CHRM4 (cholinergic receptor muscarinic 4): antagonist
- HRH1 (histamine receptor H1): antagonist; drug target
- CHRM5 (cholinergic receptor muscarinic 5): antagonist
